Mfsd11 (major facilitator superfamily domain containing 11) (part 1 of 4)
Mus musculus, TFLink, small- and large-scale evidence

Targets (11133):
Ferry3, Primpol, Rexo1, Tmem131l, Cgrrf1, Trpc6, Mcub, Fam221a, Pgap4, Gm15557, Ankrd45, Ctnnal1, Nadsyn1, Smim13, Camk2d, Pgbd5, Nrk, Stx2, Dmac2, Sugp2, 6330409D20Rik, Ptpn2, Abcg1, Tap2, Fnbp4,
Cript, Gdf9, Khnyn, D8Ertd738e, Cyp51, Hmgb2, Hs3st5, Stau2, Btnl9, Cyth1, Wscd2, Borcs7, Nod2, St8sia4, Ccdc166, Acss2, Csnk1a1, Sdc4, Cd81, Tbc1d5, Cnr1, Lamtor1, Tulp4, Eri1, Clca4b,
Copb2, Npr3, Kif21b, Pbx1, P2rx5, Selenov, Net1, Tmem138, Sox15, Igfbp7, Antkmt, Tubb2b, Dnai4, Psmb4, Fv1, Rasd2, Surf6, Rpl9, Zfp280c, Gde1, Zfp618, Ppig, Sema3b, Rpap2, Kank2,
Yipf1, Eif4h, Zfp451, E2f6, Xrcc6, Zfp791, Tubg2, Prss12, Tubgcp2, Seh1l, Edf1, Gm9817, Dnase2a, Epn3, Fcgr1, Tspan5, Zfp39, Tmem185b, Catsperd, Fibin, Hic2, Bri3bp, Dcaf8, Zfp251, 6820408C15Rik,
Setmar, Zfp1006, Mcl1, Dock7, Trim32, Jakmip2, Sgta, Siva1, Tmem143, Pcdh11x, Smdt1, Asrgl1, Stt3b, Epas1, Uxs1, Adm, Adcy8, Ndufs1, St6gal1, Kif26a, Rdh13, Sc5d, Gins3, Hltf, Sh3bgrl,
Osbp2, Pgk1, Samd10, Aox4, Cwc15, Tor1aip2, Trim47, Rps21, Igfbp6, Arsk, Zpbp2, Nxn, Fbxo34, Apaf1, Naa16, Fdft1, Rnasek, Gpr101, Ppara, Clec12a, Prom1, Nup214, Urod, Tmed3, Ddit4,
Snrnp25, Zdhhc5, Cacnb1, Tent2, Wbp4, P3h1, Acat3, Ctdsp1, Sik3, Pdia6, Dnajc21, Ptms, Slc6a7, Plcd3, Ism2, Raly, Slc5a3, Abhd6, Kif1c, Neurod1, Slc6a20b, Tsc22d2, Sgsm3, Taf1d, Limk1,
Csrp2, Kcnc4, Spaca6, Pstpip1, Pjvk, Lrrc27, Phtf2, Yaf2, Tubg1, Zfp58, Hoxb1, Stag3, Plcb4, Slc6a12, Rgma, Sass6, Slc19a2, Lin7b, Porcn, Iffo1, Slc4a8, Polr1g, Dennd5a, Arhgap23, Dph1,
Pigz, Pth1r, Mtss1, Sbk2, Mxra8, Fzd3, Fkbp2, Htr1d, Crmp1, Lgals1, Lsm8, Pth2, Morf4l2, Suox, Sema4d, Mboat2, Foxp4, Gpt2, Clock, Cdk5r2, Irx6, Eef1g, Tox, Mpeg1, Trbj2-3,
Fcor, Olig2, Vma22, Dbn1, Fxr1, Clec4a3, Nrgn, Gm21974, Thap4, Entpd6, Slc6a9, Srm, Coa8, Rictor, Mdga1, Cplx2, Fbxo3, 4930447C04Rik, Rrm2, Sertad4, Dph5, Fam3c, Abcb7, Depdc5, Gm3739,
Rad9b, Usp10, Usp47, Selenof, Hsd17b11, Rps19bp1, Lhx3, Cyb5d2, Zfp655, Supv3l1, 9130008F23Rik, Ncaph2, Clpx, Pxmp2, Paip1, Snx17, Scube2, Klf16, Gm26920, Ppcdc, Mylk3, Ttll8, Arf2, Lrif1, Plppr3,
Zfp37, Vkorc1, Bap1, Tpk1, Egln2, Rcor2, Akr1b8, Morc2b, Maff, Kcnh7, Cdca5, Cckbr, Plscr3, Tbx21, Rrp36, Dok6, Mob3c, Pcdh17, Klhdc4, Mrpl35, Mcc, Slc30a2, Coa6, Mnd1, Iglc2,
Prmt9, Tesk2, Skp1, Hira, Fam120b, Cflar, Emc1, Agpat3, Zfp553, Hr, Nsun7, Cfap300, Irf2bpl, Nhsl1, Ikzf5, Kctd4, Dhrs3, Mtch1, Txlna, Cep78, Spata2l, Acsl1, Spata18, Tec, Ar,
Dek, Pwp2, Pnkd, Klf7, Rln3, Slc7a1, Fmnl3, Tlcd4, Ndufaf3, Dpy19l1, Glrb, Ppm1d, Rab11fip4, Slc27a6, Atp6v0e2, Boll, Gngt2, Ranbp10, Cox5b, Pa2g4, Zfp953, Sin3b, Mettl27, Ypel3, Ppp1r8,
Sars1, Mospd1, Ndufaf4, Rapgefl1, Unc5b, Kcnd3, Mtcl1, Ppp1r35, Adra1b, Ttc4, Foxa2, Grhl1, Zscan29, Dtd2, Tsr3, Nop53, Ddc, Galk2, Senp1, Barx1, Mitd1, Atp6v0e, Pgrmc2, Gaa, Ccdc50,
Fras1, Gm10642, Zfand5, Rnf225, Pms2, Lrrc2, Pkig, Mrpl16, Hif3a, Pik3ip1, Tex15, Phactr2, Alg1, Ncoa1, Cdc40, Prpf19, Gm3667, Lgals3, Stub1, Pate2, Trmt13, Grb14, Pigm, Hck, Cat,
Pi4kb, Tbc1d22b, Zdhhc3, H2ac22, Bcat2, 4933430I17Rik, Cdip1, Crk, Lmx1a, Btf3, Coa3, Glrx5, Smarcc1, Slc44a1, Klrg2, Efnb2, Ggta1, 9130213A22Rik, Ezr, Gldn, Atoh1, Ap1s3, Fah, Smad6, Stom,
Lrrd1, Ncln, Spcs3, Trit1, Stk17b, Insig2, Umps, Cdk8, Tmem18, Paip2b, Rtn3, Hes7, Kat6a, Gm9925, Traj15, Mprip, Cenpb, Arhgef37, Celf5, Zfyve16, Dync2li1, Krr1, Cmc4, Ubr7, Dusp22,
Mtnd3, Ier3ip1, Patl1, Hexim1, Ptpn14, Rpl28, Spsb1, Col1a2, Pgr, Gm10644, Gfod2, Ltn1, Tuba4a, Airim, Ppp4r1, Rps19, Nipal2, Gata3un, Nhsl2, Inpp5j, Kcnip4, Trip10, Pcdhgc4, Lrrc4, Kank4,
Mdn1, Dipk1a, Abhd16b, Ewsr1, 3110082J24Rik, Slc26a2, Jph1, Fbxo25, Fam107b, Zbtb7a, Itm2b, Agap1, Slc39a3, Ppp1r11, Srsf4, Bag4, Plk5, Pde5a, Hnrnpdl, Tmem19, Peak1, Rnf32, Ddx51, Inpp5f, Svop,
Akain1, Hip1r, Ldlrad3, Six6, Rnf14, Znrd2, Exd1, Add3, Arpc5l, Synpr, Mrpl21, Cnn2, Dhx35, Abtb2, Rps6ka2, Kif7, Rbm19, Scrt2, Zfand2a, Rbm6, Snu13, Knop1, Axin2, Cyp4v3, Amigo2,
Rps24, Nmnat3, Gpr37, Carinh, Usp42, Cysrt1, Ak7, Dennd1b, Ankrd34b, Cyb5r2, Krtap10-27, Scn5a, Ang2, Lonp1, Niban2, Cldn12, Ovol2, Parp2, Uggt2, Dgcr8, Slx9, Ly6g6e, Flii, Abca7, Mmp16,
Ikbkb, Iws1, Mylip, Meiob, P3h2, Anks1b, Stra6, Pcgf5, Sbf1, Eloa, Thoc1, Rap1gap2, Entrep2, Zbtb7c, Arhgap6, Zfp709, Gm28051, Pitpnm1, Satb2, Adora2b, Ak6, Ppwd1, Acyp1, Asb1, Atp5if1,
Rrp9, Il12rb2, Gpat3, Slc4a2, Thbs3, Sncb, Kirrel2, Usp14, Gpatch8, Spock2, Add1, Smap1, Plod1, Gtf2h3, Cdc25b, Abcd1, Cdc42ep4, Igf2bp2, Sgip1, Ppm1h, Mrpl42, Lpl, Slc25a25, Sbk1, Ift88,
Igf1r, Bmf, Gprin3, Rpl39, Zfp644, Kctd9, Spry4, Ttbk1, Bean1, Dbf4, Lpxn, Cacna2d1, Xtbd1, Tspan2, Armc8, Erp29, L2hgdh, Rpl11, Snrpa1, Gle1, 4933406P04Rik, Cers2, Ccnj, Tppp3, Nsmaf,
Enox1, Prkcq, Il4i1, Msi1, Celsr2, Gabarapl2, Sdk2, Tmem41b, Pgam1, Synj1, Klhl26, Lrrc42, Lrpprc, Osbpl3, Msto1, Piezo1, Focad, Kif26b, Tm9sf4, Rps15a, Rps6ka4, Cep170b, Zfp664, Mfsd1, Kcng3,
Tmx4, Rbbp6, Hnrnpr, Plxna1, Lrrc4b, Slc4a5, Fasn, Mta3, Efhc1, Srfbp1, Rab26, Eefsec, Pmm2, Efcab9, Pick1, Gpr155, Rreb1, Urgcp, Pdzrn4, Eif2b1, Cerkl, Cped1, Itpripl2, Tmem259, Ckap2,
Duoxa2, Cebpg, Prrg2, H1f0, Mat2b, Rxra, Prrc2c, Lmna, Smarca5, Nbeal2, Phyh, Dppa5a, Eif2ak4, Tcaim, Nol4, Ddx55, Ndc1, Cep68, Xbp1, Pknox2, Med1, Bcar3, Barhl2, Lsr, Vopp1,
Irx5, Ext1, Pde4b, H2ac13, Gm20715, Mdh1, Jmjd4, Rassf2, Rtl5, Ubr5, Pex5, Ribc2, Cd68, Cyp4x1, Gm10549, Plekha8, Snx22, Rplp0, Tex55, Vim, Keap1, Ncmap, Cbll1, Spats2l, Coq7,
Naa30, Rimklb, Ube2d2b, Gprasp3, Acbd7, Clns1a, Ramac, Ube2q2, Cic, Kcnk9, Abo, Adamtsl2, H4c1, Cenpf, Sdhc, Ntmt1, Cox15, Adarb2, Zfp677, Cenps, Erich2, Phf20, Asb8, Aig1, Spib,
Cage1, Ift70a2, Nf1, Drg1, Shd, Wtap, Mef2c, Cipc, Tvp23b, Hsbp1, Acvr1, Lef1, Btbd9, Terf1, Tcf19, Elovl3, Nsg2, Acacb, Fance, E2f7, Coro2a, Gja1, Rbm43, Eif4e1b, Alg9,
Pitpnc1, Lpo, Exosc5, Pdpk1, Rsl1d1, Bicc1, Ctns, Dpp3, Henmt1, Ca14, Rab6a, Dnajb6, Arl6, Slc39a7, Clec2d, Cdk13, Ier2, Pcyox1l, Pmepa1, Fam163a, Rin1, Aco1, Xndc1, Ascl4, Samd11,
Dmrt3, Syt16, Comtd1, Psph, E2f5, Prrt3, Pet117, Wdr54, Slc9a3, Dcp1a, Diaph1, Amotl2, C3, Nploc4, Ubl3, Iba57, Gon4l, Zfp740, Plekho2, Ppm1j, Ubfd1, Daam1, Letmd1, Crygb, Bag2,
Rrp1b, Agap2, Cxcl2, B3gat1, Odf2l, Shkbp1, Hook3, Map3k4, Usb1, Armh1, Lrp12, Agk, Pde1b, Gm14226, Nudt3, Kpna2, Pbld2, Gm8108, Mobp, Riox1, Wnt7b, Dhrs11, Hsf4, Eogt, Ece2,
Vegfc, Adck1, Rbm48, Ckap4, Tti1, Ybx2, Trib3, Ift80, Nek3, Pou2f2, Park7, Mbd2, Zdhhc23, Fam227b, Synrg, Nono, Hes6, B4galt1, Ctdsp2, Sec24b, Ptrh1, Magoh, Scml4, Zmym3, Ift172,
Prkdc, Tsr1, Mgat4a, Ern1, Rusc1, Cycs, Zswim3, Banp, Ndufaf1, Prph, Odf2, Ppm1f, Tcea2, Hs6st3, Crip1, Gca, Abhd2, Pros1, Tmem145, Pycr2, Mtbp, Zfp608, Use1, Dclk1, Prkcg,
Sfta2, Gtf2a1, Sox10, Ppil4, Ets2, Sobp, Gulp1, Mpped1, Repin1, Ccdc57, Nim1k, Trim12c, Fmnl2, Plagl2, Pyy, Zfr2, Tas1r1, Pclo, Gpr132, Tmem275, Whrn, L3mbtl4, Tmem40, Ttpa, Heatr6,
Igtp, Ankrd29, Tecpr1, Nrp2, Zfp169, Rab5c, Phf6, Recql4, Pebp1, Ngb, Specc1l, Mtcp1, Atp7b, Arrdc4, Pak1ip1, Trappc13, Tac1, Sptssb, Clcn2, Sox5, Mrpl2, Adamts10, Inpp5d, Laptm4a, Chrna9,
Phpt1, Ywhab, Cdan1, Acadm, Mfsd12, Samd4, Slc25a31, Dhx32, Zfp711, Rab3il1, Garnl3, Gpr83, Kremen1, Snx12, Rnf121, Lin54, Limd2, Nell1, Dcp1b, Cdh10, Ube4a, Glipr1, Kat6b, Riok2, Hyls1,
Sack1g, Ccdc138, Wbp1, Noc2l, Stac2, Fgfr3, Pak6, Thsd1, Gm28778, Coq2, H2bc12, Rbm18, Nop16, Gm10720, Gm43552, Pikfyve, Pank2, Hist1h2ap, Tubb5, Spty2d1, Dnaaf10, Hace1, Mrpl51, Fbxo27, Sdhaf2,
Opa3, Max, Pofut2, Jam3, Ndufb5, Mrpl14, Mical1, Cmtm4, Tnfaip8, Mat2a, Kcna4, Pgpep1, Ccdc167, Spata17, Ppfibp1, Invs, Zfp804b, Zc3h8, Irgm2, Sp7, Usp28, Spata24, Arfgef1, Spata22, Ace,
Nucb2, Zfp958, Ogdh, Sh3gl2, Cnnm3, Pgm2l1, Usp49, U2af1, Ppie, Cibar2, Gprc5b, Ppp4c, Kcnj11, Rnf6, Apold1, Arl4a, Acly, Slc25a38, Ethe1, E130208F15Rik, Stx12, Prex1, Psmd8, Txndc5, Dipk2a,
Bbs4, Kcne3, Hacl2, Mef2b, Wdpcp, Tgfbr3l, Grk3, Matk, Sfxn3, Sbds, Ubqln1, Rnh1, Msl1, Il7, Cops2, Etfb, Fbxl12, St6galnac5, Rpl37, Mief2, Reep6, Bbc3, Mapk3, Oxct2b, Anapc16,
Hspa8, Hydin, Gpr176, Arl13b, Kcnq5, Ublcp1, Sox4, Zfp597, Zc3h13, Gjc1, Egflam, Pole2, Mfap3l, Stk36, Cand1, Sult4a1, Pik3r2, Vldlr, Kif2a, Ccdc102a, Babam2, Cbln3, Tspan14, Trank1, Rabgap1,
Fez1, Man1b1, Optc, Nkx6-1, Abt1, Lifr, Lpar6, Gm3248, Apip, Mapk4, Oxtr, Gm10719, Agtpbp1, Rps3, Parp6, Rab5b, Zfp688, Nxpe3, Chst11, Fam184a, Mgme1, Ctdspl, Dcbld1, Slc45a3, Glyr1,
Kcnc1, Cbx1, Prkce, Angel1, Rsrc1, Mtss2, Camk2n1, Cmtm8, Otp, Inhba, Piga, Barx2, Tgif2, Lmbr1, Cul4b, Sall4, Zfp27, Gmpr2, Lrrc10b, Slc2a13, Prcc, Vcf2, Hcn2, Stxbp5, Kiz,
Exoc5, Pdhx, Meox2, Luc7l, Gtpbp4, Pgpep1l, Stk10, Actrt3, Dtnb, Dclk2, BC034090, Eif6, Rln1, C2cd2l, Ncbp2, Rnf167, Cep44, Tnf, Prkaca, Wnk2, Csgalnact2, Cenatac, Tmc5, Hnf1b, Sclt1,
Sap25, Naa15, Dcph1, Zfp64, Prkar2a, Kcnj4, Engase, Emx2, Eva1a, Blvra, Wdr4, Actr1b, Timmdc1, Msi2, Csrp1, Slc7a8, Dennd4c, Gpr63, Pdpr, Eif4e2, Tcfl5, Ndufaf7, Wdr95, Tmed7, Fam216a,
Chmp3, Myo9b, Crebrf, H13, Asic4, Stk11, Rigi, Piwil1, Lhfpl2, Zbtb35, Tspan9, Mlh3, Ttll7, Gpc6, Gdnf, Supt4a, Tsc22d1, Clcn7, Nabp2, Nacc2, Fez2, Rb1, Gimap1, Siae, Ldlrad4,
Fev, Coa5, Slc46a1, Slc26a11, Dhrs1, Lrfn4, Tifa, Mark4, Mdh2, Dhdds, Dnajc4, Hras, Etfbkmt, Lca5l, Exoc6b, Cd83, Irf2, Kat7, Pank4, Golm1, Gm17324, Gtf3c3, Mdc1, Qpctl, Zfp830,
Fry, Ptchd1as, Arid3b, Nyap1, Gnb4, Atp8b1, Rlim, Ajm1, Tmem163, Msmo1, Lbh, Wdr5, Espl1, Myc, Ctps2, Rc3h1, Cxcr5, Myo9a, Aldoa, Hpse2, Pm20d2, Lrrc49, Mapk6, Prex2, Pck2,
Pxk, Lamp5, Rarb, Ca3, Mex3b, Tedc2, Mif, Tmem39b, Bcat1, Cnppd1, Tut4, Efnb1, Glg1, R3hdm2, Orc3, Asphd2, C1qtnf4, Chsy3, Rusc2, Mettl13, Acvrl1, Nek4, Pygo2, Tmem41a, Rhoa,
Abcf1, Slc35e2, Cobl, Sipa1l1, Bcr, 4933428G20Rik, Ppard, Zmat3, Sh3rf3, Nckap5l, Bdkrb2, 4933424G06Rik, Fig4, B230217C12Rik, Nkd1, Paics, Morn5, Pla2g4e, Spdye4b, Slc44a5, Krabd3, Thsd7b, Zfp282, Ndufb11, Elof1,
Traf2, Secisbp2, Lypd6b, Wiz, Nudt7, Snapc4, Gatd1, Cope, Akap9, Atpaf2, Sf3b1, Spout1, Kcng2, Rassf3, Txn1, Mrpl40, 1810010H24Rik, Nsun4, Grik5, Ephb3, Slc22a4, Pfkfb2, Acat2, Cpd, Ran,
Dctn4, Madd, H2ac21, Gnl3, Poc1b, Rcbtb1, Hs6st1, Thra, Tenm2, Dazl, Nfatc3, Ube2t, Ly6g2, Cldn34c1, Mdfic, Fam168a, Arhgap39, Slco2a1, Ang, Krt8, Sphk1, Wapl, Lmo2, Srsf5, Hsd11b2,
Dgat2, Tbxas1, Fgd4, Iqch, Large1, Unc5a, Ank, Gnpat, Med12, Zfp219, Pkp3, Pard6g, H2bc4, Mrpl57, Hspd1, Wwtr1, Bag5, Prr12, Arfgap2, Xrcc3, Ap4m1, Fzd2, Capns1, Rubcn, Mtmr9,
Sft2d1, Syvn1, Gm28230, Dcaf11, Srrm4, Cfap210, Usp25, Gpat4, Lrp1, Map1lc3a, Gpr156, Cfap97, Wdr81, Slc35a2, Fbxo32, Adcy1, Rpp38, Tbp, Spsb3, Mrps27, Derpc, Tmem126b, Tpbgl, Elapor2, Arfgap1,
Apobec3, Tcaf1, Ebp, Brip1, Adam18, Nrn1l, Arhgef19, Timm10b, Slc25a28, Trbj2-5, Ctnna1, Zbed6, Srgn, Gm42791, Rcc2, H2-Q10, Cdc14b, Lad1, Map7, Igsf1, Ikzf3, Gnb1l, Rad54b, Ifrd2, Tnfrsf11b,
Rpp25l, Igsf8, Tsc22d4, Cep57l1, Ppil1, Cd86, Lsamp, Atrn, Cfap57, Elmod2, Rap2c, Dync2i1, Catsperz, Nmrk1, Slc41a2, Csmd2, Trak2, Xrcc1, Msx3, Tmem150c, Gpr50, Mkrn1, Tagln3, Tnk2, Shc4,
Bard1, Cbl, Srrt, Aste1, Zfp54, Stx6, Col17a1, Ddias, Snx29, Rpf2, Cdk2ap1, Rimkla, Serinc5, Pcyox1, Ccnd2, Gm49342, Chp1, Rnf227, Tst, Smo, Polr3g, Ephb4, Niban3, Lrrc75a, Wdr19,
Eml4, Dynlrb1, Dyrk3, Ets1, Vps35l, Cntn2, Shprh, Gpr3, Uba3, Osbpl1a, H2ac8, Spry2, Camk2g, Gm11110, Pias3, Map3k9, B4galt5, Wfdc2, Rnf24, Fars2, Mtnap1, Pts, Nup58, Rhpn2, Zfp827,
Togaram2, Smim15, Chi3l1, Egr2, Nkx2-6, Npnt, Vstm2a, Tedc1, Maml3, Styx, Hfm1, Med17, Ppip5k2, Abca8b, Ptgr3, Zfp397, Slc39a14, Chic1, Rhebl1, Dhrs7, Dbnl, Ntpcr, Kmt2e, Nacad, Glis3,
Ank1, Elf4, Tns3, Hmgn2, Lrrc8e, Esrrb, Ciart, Rnf187, Trmt6, Icam5, Zbtb34, Nudt14, Brd9, Tmem116, Tnfaip2, Rps8, Irf5, Churc1, Smg7, H2-Ab1, Anapc11, Ttc9c, Fzd8, Nadk2, Inhbb,
Rmnd5a, Pdpn, Cd109, Bend6, Dgcr2, Rpl4, Arhgef16, Dock5, Psd2, Sorcs1, Cdh4, B2m, Eci2, Dip2b, Nek8, Wscd1, Egr4, 4930438A08Rik, Noct, Polr3e, Ola1, Fxr2, Cdc42ep2, Oxsr1, Irak2,
Pmvk, Snf8, Cracdl, Rtn4, Gsc2, Jhy, Cdon, Tcta, Nr2f1, Aebp2, Traf7, Gm10392, Cfap97d1, D3Ertd751e, Tmtc3, Arid4b, Tll2, Rusf1, Siral2, Gm10837, Tspan17, Vwa5b2, Litaf, Vezt, Smoc1,
Acot7, Aurkaip1, Slc18b1, Hdac5, Pde10a, Fzd1, Ndufab1, Irx2, Txnip, Zwilch, Itga2b, Tdrd3, Gm20695, Zfp853, Fndc1, Colgalt2, Mtcl2, Dscc1, Irf2bp2, Triap1, Lxn, Wdr43, Eno1, Tinagl1, Gm5617,
Rap1gap, Sugct, Nab1, Mal2, Ptprb, Acap2, Gnb2, Vmp1, Gk5, Eif5a2, Efl1, Azin1, Tor1a, Mphosph8, Enpp4, Arhgap40, Zfp948, Osbpl5, Sucla2, Eif3d, Pip4p1, Mettl4, Tmem177, Flywch1, Bcl7a,
Adipor2, Epb41l4b, Aip, Galnt16, Tal1, Mdfi, Meiosin, Sigmar1, Hmox1, Syn2, Sec62, Timm23, Prrc1, Bbs5, Vps16, Tmem200b, Trarg1, Ubqln2, Paip2, Ralgds, Rnf41, Mrpl11, Bcas1, Chtf8, Vps9d1,
Zfp574, Pdcd2l, Tcea3, St6gal2, Hacd3, Dock1, Def8, Prr23a1, Grpel2, Mutyh, Has2, Ckmt1, Ptgfr, Mxra7, Hps5, Qrich1, Oser1, Uqcrq, Prpf38b, Tab2, Haus3, Fgfr1, Unc79, Rpl30, Stard10,
Tssk6, Sh3rf1, Ikbip, Txnl1, Kctd1, Lypd4, Hormad2, C1ql3, Wdr35, Nrcam, Zfpm1, B9d1, Oaz1, Ckb, Pds5b, Pou3f1, Plpp6, Cxxc5, Epb41l2, Vps18, Usp12, Celsr1, Tex50, Foxe1, Tbx20,
Prkab1, Dcaf17, Gm10306, Mogs, C730034F03Rik, Prkar2b, Fndc3c1, Letm2, Prcd, Rasl11b, Txnl4a, Pdcd10, Sec22b, Rbm10, Prrt1, Fam221b, Rgs17, Mix23, Pitpnb, Nsun2, Htra3, Cops9, Taf4b, Ak3, Arpin,
Tada2a, Bsn, Kat5, Nnat, Rgs14, Dym, Irf1, Ehmt2, Elf1, Agl, Fbxo10, Snx18, Jmy, Eif3i, Nkapl, Dglucy, Pde3a, Chad, Rad17, Siah1a, Dnajc13, Ackr4, Guf1, Dnajc17, Pdgfra,
Kcnq1, Sez6, Rbck1, Serbp1, Prr15, Pms1, B4galt3, Aldh1a2, Irf4, Rps26, Mrpl12, Mt1, Tmem11, Sfrp5, Pigw, Bnip2, Rrm1, Terb1, Dock3, Bsx, Adra2c, Tjp1, Zkscan6, Gpr153, Ctnnd2,
Gng8, Col27a1, Lysmd2, Hoxd8, Mettl25b, Tvp23a, Tbc1d19, Actr6, Dnajb4, Poglut2, Preb, Sh3tc1, Htr1f, Gad1, Spdya, Lrr1, B4galt7, H2bc27, Mrpl4, Slc9b2, Arnt2, Prr14l, Kcnh2, Csf2rb2, Golgb1,
S100a10, Sema3d, Plk3, Rnf166, Phactr1, Gm28044, Cacna1g, Cmc2, Rgs11, Fbxl16, Lrrc74b, Abcc1, Frmd7, Dele1, Slc35d2, Fam149b, Ccdc88c, Mrpl47, Mapk7, Atp1b1, Lfng, Zfp667, Ccdc71l, Wnt11, Sesn2,
Heatr3, Fam241a, Rbm39, Cebpzos, Zzef1, Gdf3, Gm20503, Chmp4b, Gad2, Elovl4, Baiap2l1, Zc3h10, Gdi2, Rpl23a, Prrg4, Dcaf12, Rps6kb1, Csf1, Fip1l1, Tada3, Camta1, Cdiptos, Tmem220, Ddx50, Sema4f,
Paqr4, Bmpr1b, F2rl1, Unc80, Creld1, Haghl, Csnk1e, Fam217b, Ubap2, Slc61a1, Epo, Dennd1a, Stat3, Spag1, Vangl1, Tapbp, Ddx18, Sptan1, Cebpd, Ndufaf6, Polr2d, Aktip, Timm17a, Snrpd2, Ubxn10,
Zbtb11, Calm1, Snph, Coq10a, Mthfd1, Tnk1, S100a3, Pcolce, Erp44, L3hypdh, Tbc1d17, Gna13, Pdgfc, Naxe, Coa7, Wwox, Pde11a, 1810024B03Rik, Marchf2, Acaa1a, Leprot, Tomm20, Maf1, Slc35h1, Tomm5,
Cryba2, Eci1, Oxct1, Stil, Nfya, Ghsr, Myef2, Snap23, Ccni, Mbtps2, Erap1, H2-T5, Bckdha, Il17rb, Prdm13, R3hdm1, Riiad1, Ss18l2, Taf12, Hnrnpll, Arel1, Ccdc33, Cited1, Slc10a7, Zfhx4,
Tsen2, Fam228a, Impa1, Pax1, Pogz, Mxi1, Ugcg, Trpm3, Pax6, Gm266, Dhcr7, Relb, Fam72a, Chrd, Id3, Hyi, Ppp2r5b, Myom3, Nabp1, Gemin8, Znrf4, Ssh2, Antxr2, Cnnm4, Csmd1,
Gfap, Garin5a, Gm9758, Stum, Zbtb42, Zfp11, Klhl24, Col5a1, Ighmbp2, Srd5a1, Aoc1l2, Rapgef1, Fmn2, Tbc1d22a, Prepl, Arhgef28, Gm20521, Dgki, Gnat1, Rabl2, Kcnc3, Exo5, Rbm8a, Prep, Zhx3,
Smpd5, Drc3, Mrps21, Fos, Atl2, Epha6, Eif3j1, Pole3, Gm42957, Arl8b, Zgpat, Rnf141, Myocd, Epg5, Exd2, Pcsk4, Tbx4, Zfp871, Ncstn, Lrrc28, Adgrl3, Papolb, Lkaaear1, Plppr2, Cyp1b1,
Sfi1, Smc2, Map3k5, Jak3, Nop10, Kcnip2, Dad1, Clk2, Mrtfa, Celf3, Rbm15b, Katnal1, Mcm2, Arhgap9, Elp5, Ccdc63, Ddit3, Tap1, Sypl1, Adamts15, Pdcd1lg2, Aldoc, Klhl9, Mog, Txnrd2,
Psmg3, G3bp1, Map2, Kcnd1, Nup155, Rgmb, Tars2, Gatb, Zfp524, Hcn4, Lsm1, Lvrn, Lypd6, Snrnp48, Twf1, Ppa2, Cttnbp2, Tafa5, Nrg4, Lrp2bp, Cux2, Cyp1a1, Tmem208, Tuba1b, Cbs,
Hoxd1, Gdf11, Ddx27, Papola, Agfg2, Pik3c2a, Gpr149, Gm10684, Zfp692, Rpgrip1, Nudt16, Creb3, Hax1, Lrrtm3, Mtmr3, Ephb6, Chrac1, Csnk1g1, Mllt11, Zfp382, Wwp1, Nt5m, Eef1akmt3, Gja3, Wsb1,
Trp53, Card19, Gipc2, Ppp1cb, Parg, Art3, Insl6, Arpc2, Eif4g1, Nos1ap, Arpc5, Areg, Fam89a, Plppr4, Katna1, Syap1, Sec14l4, Evc2, Brd3, Zfp623, Hnrnpl, Ebna1bp2, Maged2, Laptm4b, Manba,
Rpl22, Doc2a, Lman2l, Rragd, Micu1, Ptpn18, Phxr2, Pex16, Sox8, Pals1, Slc7a9, Nol9, Samd1, Nsmce1, Kcnh5, Pias2, Evx2, Armc6, Nectin2, Ldhb, Cox17, Arx, Zfp180, Cd63, Ppp3cc,
Ap2a2, Il1rapl2, Sorl1, Fiz1, Vegfa, Timm8b, Rab11fip1, Dnhd1, Plxdc2, Eif4a2, Yrdc, Pcdh9, Ccdc71, Pdlim1, Arv1, Tns1, Gorab, Dhx40, Mus81, Slc30a10, Hycc1, Pnp2, Dhx36, Pccb, Pptc7,
Srsf2, Fgf3, Tbc1d16, Gtf2b, Gmfg, Stx8, Zfp174, Slc47a2, Jph3, Gnas, Daglb, Rnf213, Dync1li1, Atp5pb, Txnrd1, Uaca, Nes, Nubp2, Asb2, Syne3, Etfdh, Foxi3, Mybbp1a, Ccny, Atp5f1a,
Itgb3, Tuba1c, Rtf1, Wdr76, Cep350, Erlin1, Elavl2, Ramp3, Slc9b1, Plekhm3, Zfp354b, Ankrd60, Tgif1, Capn7, Tmem221, Gm20604, Znhit3, Slc6a17, Pkp4, Hagh, Adamts3, Fbxo2, Pls1, Socs4, Get3,
Ccdc90b, Dact2, Rbm14, Nrsn1, Zfp583, Bin3, Tekt2, Tcf15, Sprtn, Scin, Ndufb2, Ihh, Diaph3, Nav1, Tbc1d4, Gsn, Ror2, Hsd17b7, Rwdd4a, Mettl26, Mindy1, Meis1, Ccdc38, Rnf128, Zfp94,
Zfp729b, Vps11, Carf, Dennd4b, Prorsd1, Nr2c2, Gem, Fkbp4, Atoh8, Slc25a3, Chrna7, Cox11, Afap1l1, Atp4a, Ankrd13d, Ubald2, Ptpn13, Timp1, Mtmr10, Myl6b, Smpd4, Mctp1, Shisa5, Gar1, Rhoq,
Stx4a, BC035947, Map4k3, Nmb, Acan, Pou4f2, Tnpo2, 4931422A03Rik, Nlgn2, Cdh22, Arsg, Onecut2, Leprotl1, Satl1, Gale, Sdk1, Ormdl3, Drc10, Cfl1, Mtus1, Plekhg2, Arhgap4, Slc13a2, Tlk2, Sfmbt2,
Pabpn1, Pdap1, Slc26a1, Rfc1, Myo1g, Naa35, Bcs1l, Psen2, Get4, Nkx3-1, Mapk9, Slc7a6, Per3, Zmiz2, Poli, Camsap1, Rab15, Ehmt1, Sdhd, Arhgef26, Cd200, Lonrf1, Itpr2, Siah1b, Tmem171,
Srp19, Mapk13, Asns, Vps33b, Galnt4, Amigo1, Dusp4, Fancl, Fgfr1op2, Gm29394, Pmf1, Foxo4, Plekhm2, Tnik, Ilk, Pcdha5, Kbtbd12, Tmem39a, Psma5, Entpd1, Ivns1abp, Kpna3, Wnt9a, Smap2, Anxa4,
Cnot7, Eid2, Slc9d1, Pcbp3, Zfp865, Tbc1d7, Eef1akmt4, Nfkbie, Tesc, Lrfn2, Slc12a5, Begain, Cenpt, D630036H23Rik, Nrep, Rps18, Ranbp9, Zfp946, Gnao1, Ston2, Urb1, Tacc3, Inpp4a, Lrrc75b, Dusp23,
Fut8, Mtmr4, Abhd11, Fyco1, Emid1, Med13l, Tiparp, Zfp235, Taf1b, Gipc3, Lrfn1, Lrrc8b, Ldha, Amd1, Arhgap21, Utp4, Mme, Cachd1, Utp18, Syde2, Vps54, Ptpn1, Zfp639, Cstad, Arhgap1,
Ist1, Cfap251, Slc39a4, Asnsd1, Nfkb1, Rims4, Batf2, Mnt, Ttc39a, Zfp638, Fbxo24, Sall2, Grm7, Cplane2, Tpt1, Hoxc5, Ccna2, Phldb3, Camkk1, Tzmp1, Vegfb, Coprs, Tmem106c, Heyl, 4921504E06Rik,
Arhgap12, Ksr2, Sstr2, Tmem186, Cyb561, Ccdc97, Arid1b, Zfp367, Rdx, Ube2c, Mthfsd, Sec63, Zfp458, Dus2, Nup133, H2ac23, Sirt6, Prickle2, Pbk, Srsf1, Majin, Tgs1, Jak1, Sfpq, Pdxp,
Ap3s2, Ptafr, Cdk12, Fbxo43, Bax, Tnrc6b, Stk11ip, Dpyd, Plec, Ift43, Mafk, Aifm1, Fam135a, Eva1b, Mrps30, Tc2n, Idh3b, Tada1, Mmp23, Emc3, Neurl4, Rapgef3, Thsd7a, Erbin, Lclat1,
Arl15, Sema6d, Misp3, Ncoa4, Fbp1, Dtl, Rgs9, Tmx2, Pde7a, Amfr, Igsf9, Akr1b1, St3gal2, Coro1b, Septin9, Phlpp1, Kidins220, Abca1, Syt2, Coa4, Fam81a, Rab8a, Syncrip, H1f2, Rce1,
Aldh3a2, Sack1e, Eif1ax, Rhpn1, Dip2c, Zfp462, Rchy1, Fem1b, Wnt10b, Rfx4, Adtrp, Pgm5, Ciz1, Samd5, Lap3, Dnajb12, Lrrfip1, Grm2, Ark2n, Dync1h1, Usp9x, 5730596B20Rik, Amn1, Tiprl, Igf1,
Mars2, Mtmr14, Gas2l1, Ptx3, Rbm27, Slc25a21, Elp1, Coq8b, Alx1, Pnpla2, Nog, Zfp395, Cpped1, Sh3glb2, Cep55, Grin1, Rab21, Ppfibp2, Zc3hc1, Cdkn2d, Gm10382, Cbx6, Galnt7, Ovol1, Iqgap2,
Kctd11, Aimp1, Exo1, Mcmbp, Gcgr, Zbtb8os, Ppp1r26, Ttc13, Tpcn1, Npepl1, Atp6v0b, Uri1, Gm19345, Zfp248, Cdk5rap1, Calcr, Psmb5, Zfp696, Hsph1, Vps37d, Lnpep, Cluh, Atp11c, Baiap2, Grsf1,
Ap1s2, Polr3b, Tsku, Leng8, 2410137M14Rik, Napg, Tmem230, Eif2s2, Mbd4, Fam184b, Lamp1, Fbln1, Abcb4, Cep72, Glb1l, Trim17, Ntng1, H2-DMb1, Prmt5, Atp2b4, Atp8b2, Gpr108, Rasgrp2, Gsk3b, Gne,
Cnpy4, Rsph1, Scg3, Ptpro, Ngrn, Pik3c2b, Chst12, Phka1, Slc12a2, Gls, Chkb, Maneal, Gm26938, Sertad1, Gm19426, Usp6nl, Lsp1, Msrb2, Col28a1, Pfdn5, Mid2, Gstp1, Gcnt1, Acbd6, Fam90a1b,
Mamstr, Catsper2, Washc4, Exoc6, Nomo1, Arhgef2, Gria2, Plcd1, Gabrb2, Flvcr1, Zkscan16, Polr1f, Gm5468, Atoh7, Snapin, Bnc1, Slc2a1, Glmn, Pus1, Trbj2-4, Cdadc1, Mapk8ip2, Nobox, Nfil3, Ajap1,
Rcan2, Nphp4, Axdnd1, Hmgcr, Apex1, Dnm1, Pef1, Abcg4, Alox8, Rnf138, Stxbp2, Marchf8, Idh3g, Cks2, Fbxo47, Ptbp1, Npcd, Eif4enif1, Matcap1, Alg8, Trp53i13, Rnf150, Sae1, Glt28d2, Mtco1,
Enpp1, Sema3e, Ifnlr1, Bcl9, Itga4, Tmem165, Usp53, Map3k14, Agbl3, Actn3, Gm43720, E230025N22Rik, Polr2e, Ap5m1, Sod2, Pan3, Kif16b, Pum3, Tmem144, Skap1, Snrnp200, Rabgap1l, Lrrc58, Lgi3, Ocel1,
Hoxc13, 2310022A10Rik, Aasdhppt, Mapre3, Il17c, C2cd3, Atl3, Trpm6, Akr1c19, Adam7, Mdga2, Ctu2, Gnal, Gpr25, Zfp383, Wdr77, Mmp24, Gm527, Wfikkn2, Slc1a1, Chchd2l2, Eeig1, Slc11a2, Atp5mf, Bcl2l1,
Bhlhe41, Slc37a1, Mmp15, Sntg1, Mnat1, Glp1r, Znfx1, Tfap2c, Cactin, Iffo2, Prag1, Popdc3, Epm2aip1, 1700028K03Rik, Tmprss12, Nrbp2, Prr18, Nek9, Tefm, Arl2, Hnrnpul1, Atp23, Rpl27, Hadha, Gpatch2,
Rnf130, Dbndd1, Adss1, Asb7, Gnb1, Neil1, P2rx7, Spata33, Sephs1, Ssr2, Wdr53, Odc1, Calb2, Med31, Ccdc136, Gas7, Akap7, Ccnc, Wdr62, Ift52, Etnk2, Sccpdh, Vps35, Prmt6, Cep295
